# 15817677-TableS1a

Organism: Homo sapiens
Source: Harmonizome dataset GeneSigDB Published Gene Signatures
Set type: PubMedID
Association: gene-PubMedID associations by PubMedID of publication reporting gene signature
Measurement: association by data aggregation

Genes (49):
TBCC, CALCOCO2, ASAH1, SAP18, FCGR2B, RABGAP1L, RAB31, PUM1, TBL1X, PBX3, SMC5, NDUFC1, MXI1, ACBD3, MOAP1, N4BP2L1, PLP2, PSMD10, TSPO, HMGN4, SCRN1, HEBP2, CCNG2, SERP1, ING1,
SPEN, NPC2, MKRN1, DDX19A, PSMD8, PLCL2, DDX1, WASHC2C, CBX7, RNF13, CTNNA1, SNW1, SMAD2, IFI6, MICB, LMO4, YWHAB, CTDSP2, TAB2, ASMTL, CDKN1B, ADARB1, COX7A2, POP4

Study: PMID:15817677
Link: http://genesigdb.org/genesigdb/signaturedetail.jsp?signatureId=15817677-TableS1a
